Organism: Homo sapiens
Source: DisGeNET, all sources
Class: Pathologic Function

Score 0.3 or more (84):
- ABCB1 (ATP binding cassette subfamily B member 1)
- NAT1 (N-acetyltransferase 1)
- NAT2 (N-acetyltransferase 2)
- ACHE (acetylcholinesterase (Yt blood group))
- ADORA1 (adenosine A1 receptor)
- ADORA2A (adenosine A2a receptor)
- AFM (afamin)
- AHSG (alpha 2-HS glycoprotein)
- ALB (albumin)
- AMBP (alpha-1-microglobulin/bikunin precursor)
- ATIC (5-aminoimidazole-4-carboxamide ribonucleotide formyltransferase/IMP cyclohydrolase)
- B2M (beta-2-microglobulin)
- BCHE (butyrylcholinesterase)
- C3 (complement C3)
- CLU (clusterin)
- ABCC2 (ATP binding cassette subfamily C member 2)
- CP (ceruloplasmin)
- CSF2 (colony stimulating factor 2)
- CSF3 (colony stimulating factor 3)
- CST3 (cystatin C)
- CYP1A2 (cytochrome P450 family 1 subfamily A member 2)
- CYP2C8 (cytochrome P450 family 2 subfamily C member 8)
- CYP2C9 (cytochrome P450 family 2 subfamily C member 9)
- CYP2D6 (cytochrome P450 family 2 subfamily D member 6 (gene/pseudogene))
- CYP2E1 (cytochrome P450 family 2 subfamily E member 1)
- DHFR (dihydrofolate reductase)
- EPHA7 (EPH receptor A7)
- EPHX2 (epoxide hydrolase 2)
- FGA (fibrinogen alpha chain)
- GC (GC vitamin D binding protein)
- NR3C1 (nuclear receptor subfamily 3 group C member 1)
- GSTA1 (glutathione S-transferase alpha 1)
- HLA-B (major histocompatibility complex, class I, B)
- HLA-C (major histocompatibility complex, class I, C)
- HMGB1 (high mobility group box 1)
- HMOX1 (heme oxygenase 1)
- HP (haptoglobin)
- HPX (hemopexin)
- HTR2B (5-hydroxytryptamine receptor 2B)
- IGF1 (insulin like growth factor 1)
- IGFBP1 (insulin like growth factor binding protein 1)
- IL3 (interleukin 3)
- LCN2 (lipocalin 2)
- KITLG (KIT ligand)
- ABCC1 (ATP binding cassette subfamily C member 1 (ABCC1 blood group))
- MTHFR (methylenetetrahydrofolate reductase)
- MTR (5-methyltetrahydrofolate-homocysteine methyltransferase)
- MTRR (5-methyltetrahydrofolate-homocysteine methyltransferase reductase)
- NFE2L2 (NFE2 like bZIP transcription factor 2)
- ORM1 (orosomucoid 1)
- SERPINA1 (serpin family A member 1)
- PLG (plasminogen)
- PPARA (peroxisome proliferator activated receptor alpha)
- PTGS2 (prostaglandin-endoperoxide synthase 2)
- REN (renin)
- SHMT1 (serine hydroxymethyltransferase 1)
- SLC19A1 (solute carrier family 19 member 1)
- SLCO2A1 (solute carrier organic anion transporter family member 2A1)
- SOD1 (superoxide dismutase 1)
- SPP1 (secreted phosphoprotein 1)
- TCN2 (transcobalamin 2)
- TF (transferrin)
- THBD (thrombomodulin)
- TLR1 (toll like receptor 1)
- TLR2 (toll like receptor 2)
- TOP1 (DNA topoisomerase I)
- TTR (transthyretin)
- TYMS (thymidylate synthetase)
- CES2 (carboxylesterase 2)
- CACNA1H (calcium voltage-gated channel subunit alpha1 H)
- ABCG2 (ATP binding cassette subfamily G member 2 (JR blood group))
- HOMER1 (homer scaffold protein 1)
- ABCC4 (ATP binding cassette subfamily C member 4 (PEL blood group))
- SLC34A2 (solute carrier family 34 member 2)
- SLCO1B1 (solute carrier organic anion transporter family member 1B1)
- PLK2 (polo like kinase 2)
- HAVCR1 (hepatitis A virus cellular receptor 1)
- UGT1A1 (UDP glucuronosyltransferase family 1 member A1)
- MOCOS (molybdenum cofactor sulfurase)
- VKORC1 (vitamin K epoxide reductase complex subunit 1)
- ARID5B (AT-rich interaction domain 5B)
- ABCC12 (ATP binding cassette subfamily C member 12)
- HSPB6 (heat shock protein family B (small) member 6)
- COMMD1 (copper metabolism domain containing 1)

Score 0.1 to 0.3 (3):
ASS1, TP53, TXN

Disease: Adverse reaction to drug
UMLS: C0041755
